high-affinity zinc transmembrane transporter activity
Pseudomonas aeruginosa PAO1, Gene Ontology annotations

Enables the transfer of zinc ions (Zn2+) from one side of a membrane to the other, probably powered by proton motive force. In high-affinity transport the transporter is able to bind the solute even if it is only present at very low concentrations.

Identifier: GO:0000006
Synonyms: high affinity zinc uptake transmembrane transporter activity
Parent terms: is a zinc ion transmembrane transporter activity
Aspect: molecular function
Evidence codes: IBA biological aspect of ancestor; ISS sequence or structural similarity

Genes annotated directly (2):
- PA5498 (adhesin): enables, ISS PMID:9680209
- znuB (zinc ABC transporter permease): enables, IBA
